Organism: Danio rerio
Source: Gene Ontology annotations
Aspect: biological process
Evidence codes: IGI genetic interaction; IMP mutant phenotype

Genes annotated directly (2):
- cdk9 (cyclin dependent kinase 9): acts upstream of or within, IGI with ZFIN:ZDB-GENO-230811-3, ZFIN:ZDB-MRPHLNO-170117-5 PMID:35409193
- nelfa (negative elongation factor complex member A): acts upstream of or within, IMP PMID:35409193

Further genes annotated to more specific terms (6):
asxl1 cebp1 myb ptpn6 runx1 spi1b

GO term: regulation of granulocyte differentiation
Any process that modulates the frequency, rate or extent of granulocyte differentiation.
Identifier: GO:0030852
Parent terms: is a regulation of myeloid leukocyte differentiation
Regulates: regulates granulocyte differentiation
Child terms with annotated genes: negative regulation of granulocyte differentiation (1); positive regulation of granulocyte differentiation (1); regulation of neutrophil differentiation (6)
